regulation of lipid catabolic process
Canis lupus familiaris, Gene Ontology annotations

Any process that modulates the frequency, rate, or extent of the chemical reactions and pathways resulting in the breakdown of lipids.

Identifier: GO:0050994
Synonyms: regulation of lipid breakdown; regulation of lipid catabolism; regulation of lipid degradation
Parent terms: is a regulation of catabolic process; is a regulation of lipid metabolic process
Regulates: regulates lipid catabolic process
Child terms with annotated genes: regulation of triglyceride catabolic process (11); regulation of fatty acid beta-oxidation (12); negative regulation of lipid catabolic process (17); positive regulation of lipid catabolic process (20); regulation of phospholipid catabolic process (3); regulation of glucosylceramide catabolic process (1)
Aspect: biological process
Evidence codes: IBA biological aspect of ancestor; IEA electronic annotation

Genes annotated directly (1):
- RARRES2 (retinoic acid receptor responder 2): involved in, IEA; IBA

Further genes annotated to more specific terms (38):
APOA2, ADRB3, PRKAA1, SORL1, ENPP7, APOA5, ENDOU, SCT, ABCD2, ABCB11, TWIST1, ALK, IL1B, PRKCD, PLIN5, MTLN, IRS2, PNPLA2, DAGLB, APOC2, APOA4, APOC3, ABHD5, IRS1, ACACB,
LONP2, APOC1, ETFBKMT, ANGPTL3, INS, TNF, CIDEC, PRKACA, ADRA2A, ABCD1, TYSND1, PLIN1, CIDEA
